# Progenitor cells, Adipose

Organism: Mus musculus
Source: singleCellBase
Tissue: Adipose

Markers, PMID 31023895 (4):
Thy1 Pdgfra Cd34 Ly6a

Markers, PMID 32755590 (4):
- Col15a1 (collagen, type XV, alpha 1)
- Col4a1 (collagen, type IV, alpha 1)
- Col5a3 (collagen, type V, alpha 3)
- Col6a2 (collagen, type VI, alpha 2)

Markers, PMID 30265241 (13):
- Adipoq (adiponectin, C1Q and collagen domain containing)
- Adrb3 (adrenergic receptor, beta 3)
- Ca3 (carbonic anhydrase 3)
- Ccl2 (C-C motif chemokine ligand 2)
- Cd36 (CD36 molecule)
- Cebpa (CCAAT/enhancer binding protein alpha)
- Fabp5 (fatty acid binding protein 5, epidermal)
- Fn1 (fibronectin 1)
- Loxl2 (lysyl oxidase-like 2)
- Plin1 (perilipin 1)
- Pparg (peroxisome proliferator activated receptor gamma)
- Retn (resistin)
- Tgfb2 (transforming growth factor, beta 2)

Markers, PMID 31023895 (4):
Bmp7, Dpp4, Pi16, Wnt2

Markers, PMID 32755590 (4):
Anxa3, Dpp4, Sema3c, Smpd3

Subtypes: Canonical mesenchymal progenitors; Collagen-rich progenitors; Committed Preadipocytes; Interstitial progenitors; Pi16 progenitors
Papers: Identification of a mesenchymal progenitor cell hierarchy in adipose tissue | Single-Cell RNA Profiling Reveals Adipocyte to Macrophage Signaling Sufficient to Enhance Thermogenesis | Identification of functionally distinct fibro-inflammatory and adipogenic stromal subpopulations in visceral adipose tissue of adult Mouse
